# ELF4 (E74 like ETS transcription factor 4)

Organism: Homo sapiens
Source: ChEA3 tissue library, liver
Content: genes co-expressed with the factor in samples of this tissue

Co-expressed genes (300):
PXN, CHD3, PLCD3, GPR156, TRERF1, NCOR2, SLC38A1, ADCY3, CIZ1, RCC2, GRIN2D, RNF145, CDR2L, CDKN2B, MAP7D1, LLNLR-271C9.1, NUP188, RAP1GAP2, TOR4A, PHF19, BCAR3, BRPF1, PKM, ABL1, STXBP1,
LRFN4, KRT9, RTL6, PRPF8, MGAT5B, TCOF1, HOXC5, MPP2, FOXM1, IMPDH1, PSAP, SHISAL1, RABL6, FBXO41, BASP1, NONO, CDK5R2, HCN2, LYPD3, MSLNL, CAD, PITPNM1, KIAA1549, GNG13, AVPR2,
FGD1, SENP3, NMNAT2, COLGALT1, MICALL1, RAVER1, TMEM250, NPY4R2, YBX3, ZBTB4, RRP1B, MYO10, CDKN2A, PLCB3, SLC7A5, YBX1, NIBAN2, FLNA, PRRC2B, MAML1, TKT, POLR2A, CCDC102A, CDC25B, WBP11,
PRDM4, SF3A1, GALNT6, IGF1R, JADE2, ZMYND19, FNDC10, NLGN3, CAMSAP1, DMRTA2, HOMER3, L1CAM, AKR1B1, LIMK1, NACC1, NDOR1, NCS1, CBX2, TP53BP1, ANKRD13B, GBX2, MARVELD1, SIX2, HMGXB3, NELFB,
MYPN, SNRNP200, IRAK1, GCN1, TMEM43, HOXC6, RAB35, LHX5, A4GALT, RBM15B, CHRM4, WDR62, SLC16A3, PTBP1, FOXL2, CACNB3, FOXE1, C22orf23, SLC9A1, NCAPD2, UHRF1, LMO1, TINCR, HOXC13, RP11-546B8.6,
CDK16, YWHAQ, PFKM, ABCB9, RAD21, DYNC1H1, SPATS2, HCFC1, GTF3C4, LDHB, PSMC3IP, CHAF1A, NPY4R, ARHGAP39, LRP8, SLC6A6, PLEC, QSOX2, KSR1, GATAD2A, MEIS3P1, TDRD9, KRT81, DDX23, DNMT1,
SNX12, JPH3, DPY19L2P5, TULP3, RIMS4, GPRIN1, KIRREL1, IGFL1P1, PRRC2A, EIF4G2, HOXC9, PDGFRB, HR, CACNB1, CDCA4, DLX3, YKT6, HDAC7, ASB6, STIP1, TRIM28, FIBCD1, AL034550.1, AE000658.25, RARG,
LMNB2, SYDE1, ANKLE2, NKAIN1P1, HNRNPAB, PHKA1, FZD2, KLF14, ADGRB2, CDYL, GATA2, VPS37B, CHRNA9, M6PR, QRFP, INCENP, KLHDC7B, EFTUD2, TSSK5P, ULK1, PITX1, PRR5L, PDCL, RP11-428O23.1, LARP1,
AMPD3, CDC6, FCHSD1, GNAS, PIGS, PLP2, E2F3, CHPF2, SPINDOC, USP5, INPPL1, PPP1R3D, XPO6, PIEZO1, GABRQ, PRICKLE3, KCNJ12, DHX37, RP1-290F12.3, RHOV, LPCAT1, GEMIN4, ANKRD52, RPS6KA4, TLX3,
RP11-385D13.1, EIF4A3, FTSJ1, KIF18B, MCIDAS, PFN1, RPL8, MBOAT7, IFNWP2, NCKAP5L, OXCT1, SLC1A5, GPR173, KHDRBS1, RP11-350O14.18, RP11-989E6.13, MEIS3, KIF7, C1QTNF6, ESYT2, CALHM3, CITED1, RAB11FIP5, SH3PXD2B, CACNA2D3,
HASPIN, ABCC1, CCT5, HNRNPA1P33, METRNL, MINK1, PKN3, TGFB1, MED12, ZNF384, RP11-434D2.9, CH507-42P11.2, PRSS21, LIMA1, MAP4, CUEDC1, SLC10A3, P3H4, PDXK, CTD-2135J3.4, SMIM45, AC090094.1, E2F7, TSR1, NLGN2,
SLC52A2, SLC71A2, WNT6, CBX1, TMEM184B, ADGRL1, DLX4, HNRNPUL1, EEF1G, HUWE1, DTX3, FOXC1, PIP5K1C, TEAD4, FOSL2, RAD51L3-RFFL, NUP210, FLYWCH2, CLCA2, RAI1, CCDC77, ARF3, UBE2Z, MRC2, PTGES
